ZNF354B (zinc finger protein 354B)
Homo sapiens, ChEA3 tissue library, osteoblast

Content: genes co-expressed with the factor in samples of this tissue

Co-expressed genes (300):
OR1X1P, RHBG, CTB-159G17.3, ESF1, OR4C3, PSMC3IP, HINT3, HMGN5, TMBIM7P, MAS1, LCN8, CDH12, TCEAL2, GPR82, ACSL6, NET1, HLA-V, RASSF3, PCNPP2, MS4A10, C1orf115, DRC8, RP11-467J12.4, MYT1L, UPF3B,
ASPHD1, CA14, MARVELD3, LRG1, USHBP1, CWC27, HYAL4, CHCHD7, FAM153A, PSMG4, CABP4, XKR9, SIGLEC10, OLA1P2, ZNF157, NECTIN4-AS1, ZNF326, BTBD17, LDHBP1, AC093826.1, SEC14L3, MOCS2, SPIB, FBXO48, IGHG1,
H2BC26, ZC3H8, CSF2RA, AC131263.1, C9orf85, HNRNPH3, BPIFA2, AC007347.1, CCL5, AC092933.4, FOXA2, NSRP1, ELOC, CTRC, IFT54, GUCY2EP, CCDC34, RP11-58E21.1, IGHVII-30-43, TCEANC2, C1orf210, SAP18, MORN3, TCF23, PDCD6IPP2,
ARHGAP11A, CDHR4, CA11, DNAAF1, SMIM10L1, BBLN, GDF11, SYF2, SPACA6, CCDC88B, CCDC148, UTP11, WDR74, MEFV, PAIP2B, AC109486.1, COA8, GABRG3, RAD51C, ZNF707, TAF3, PIWIL3, GXYLT1, CIMIP5, C22orf46P,
RP11-2I17.1, SPATA21, RP11-66N5.2, KCNJ6, CTC-281F24.3, XKR4, SLC9A4, GEMIN6, MYOZ3, TSR2, IGIP, CREB3L3, SCRT2, NSG1, ANP32A, MFAP1, RBM47, ZRSR2, RAB13, CTB-134H23.3, PRSS27, KBTBD12, DCX, AC005086.2, PALM3,
PRB1, CCDC13, SIAE, HIRIP3, CACNG8, EFCAB11, BORCS8, RND1, ZNF101, CASP16P, PRAMEF7, CCDC90B, RP11-566K19.12, RP11-814E24.1, CRYBB2P1, LIM2, POU2AF1, RPL26, TAF15, EIF4E1B, DUX4L19, PIGP, COX6B2, FAM74A4, SNRPF,
CEACAM22P, RP11-231P20.2, TCEAL3, AL354828.2, NFKBIB, RPL37, WDR43, GRAP2, GPATCH4, CENPB, RP11-390M11.1, NUDCD2, TATDN1, NDUFAF6, AP4S1, LRRC69, ALDH1L1, PPIAL4G, RPS19, SLC5A5, MRPS18C, VSIG1, MCMDC2, LAIR1, METAP2,
DSCAML1, UQCRB, CMB9-22P13.1, RPS12, SPATA31D4, COX6C, TMA7, ALG14, SYP, HTR3E, SNF8, HES2, SELENOK, PABIR3, NUDT16, VIL1, LLPH, FUT2, NSA2, AC011380.8, PIN4, SVOPL, GSG1L, AGBL2, AC007040.11,
AC243687.1, PLEKHA4, PDCD5, ATP5F1E, ZSWIM9, OARD1, MYO1F, UPB1, NME7, ZNF3, PTCRA, RPL7, RPAIN, FSD2, SLC25A21, PNLIPRP1, TSLIG3C, ANKDD1A, ACKR2, RRP8, RPL36AL, MTHFD2L, FMC1, SLIRP, SEM1,
IKZF3, CIAO2A, EPB41L4A, SLC11A1, AC110926.4, C22orf39, ARL5C, H2AC25, PKP4, RPS27L, CMC2, HSPE1, SKA2, CEACAM1, KIAA1210, ATP5IF1, SREK1IP1, TVP23C, ZNF835, MTURN, MRPL42, HRAS, RPS2, MTRES1, MRPS28,
RNF20, MYO3B, LIPT1, TUBD1, FBXW4, SSX2B, AKR1D1, AC073657.1, LSM3, EIF5B, HTATSF1, SLC16A10, CDC26, PCDHB1, RBM22P2, PIWIL1, CACNA1F, SLC34A1, IFT25, SUMO1, PYHIN1, SCIMP, HNRNPA1L3, HMGB1P39, MITD1,
ITGAX, TAF7L, PCDH11Y, CDKN3, ARHGAP45, MRPS33, DNAJC5B, SELENOH, TSLIG1, SLC22A6, ATP5MJ, PSMD9, CYTH4, ROMO1, RP3-499B10.3, LCN10, CEBPZ, ADIPOQ, AAMDC, COX7C, GPS2, NDUFV3, RP11-362F19.2, MRPL57, SH2D3A
